Organism: Homo sapiens
Source: Enrichr library Rummagene signatures
Set type: gene sets mined from supplementary tables of open-access papers
Resource: https://rummagene.com/

Labelled up (251):
AAMDC, ABHD2, ADAM23, ADAMDEC1, ADGRF5, AIM2, ALOX12B, ANKRD11, APOL1, APOL2, ARHGAP4, ATP1B2, ATP8A2, BRCA2, BRD2, BST2, CAMK1D, CCL5, CCND2, CD2, CD24, CD33, CD3G, CD7, CD93,
CDK13, CEP135, CFB, CHAC1, CKAP4, CLEC7A, COL1A1, COL5A1, COMP, CRH, CSF2RA, CXCL10, CXCL9, CXCR3, CXXC4, CYFIP2, CYP2A13, CYP2A6, CYP2A7, DEFB4A, DEFB4B, DESI2, DHX35, DIO2, DLG4,
DPYS, DSC2, DVL3, DYNC1LI2, DYRK1A, EIF3A, ELL2, ENC1, ESF1, FAM120C, FETUB, FLRT3, FLT3LG, FNBP1, FSCN1, GABBR1, GALNT6, GAS1, GBP1, GBP2, GBP3, GGT5, GOLGA2, GPR22, GPRC5A,
GZMB, GZMH, HELLS, HERC6, HLA-DOB, HS3ST3A1, HYAL4, IFI27, IFI27L1, IFI27L2, IFNAR2, IGF1R, IGF2, IGFBP2, IL36G, IL6ST, IL7R, INHBA, IRF7, ISG15, ISG20, ITGAX, ITM2C, IVL, JADE2,
KAT6A, KCNQ2, KDM6B, KRAS, KRT16, KRT17, KRT6A, KRT6B, KRT6C, KRT7, KRT75, KRT9, KYNU, LAMP5, LCK, LGALS2, LILRA1, LILRA2, LILRA3, LILRA4, LILRA6, LILRB1, LILRB2, LILRB5, LMOD1,
LRRFIP1, LSM12, LYN, LYZ, MAPK8, MGAT5, MICAL1, MMP1, MMP11, MMP14, MMP9, MX1, MX2, MYO10, MYO6, NDRG4, NEU2, NIBAN1, NKG7, NLGN4X, NLGN4Y, NRL, NRXN2, NSD2, NUP62CL,
OASL, ONECUT1, OSGIN2, PCDHGA9, PDPN, PLA2G3, PLBD1, PLEK, PLEKHM1, PML, POU1F1, POU5F1, POU5F1B, PPFIBP1, PPIA, PPIG, PPP1R16B, PRKCI, PRRC2C, PSD3, PTHLH, PTPRC, QPCTL, RAB31, RAC2,
RAP2A, RASGRP2, RBM25, REEP2, RGS5, RHCG, RHOH, S100A7, S100A7A, S100A7P3, S100A9, SCAF11, SEC14L1, SEMA3B, SEMA4D, SERINC2, SERPINB13, SERPINB3, SERPINB4, SIGLEC6, SKIL, SLC7A1, SLC7A8, SLPI, SMOX,
SOS2, SP100, SP110, SPRR1A, SPRR1B, SPRR2A, SPRR2B, SPRR2D, SPRR2E, SPRR2F, SPRR2G, SPRR3, SPTLC2, SQLE, SRPK2, STAT1, STYK1, SV2A, SYK, TAPT1, TCF3, THEMIS2, TNC, TOP1, TOP2A,
TREX2, TRIM46, TSC22D2, UBXN4, UGCG, UGT2B10, UGT2B11, UGT2B15, UGT2B17, UGT2B28, UGT2B4, UGT2B7, ULBP1, ULBP2, ULBP3, UPP1, USH1C, VPS13A, WASHC4, WWTR1, XAF1, XCL1, XCL2, YKT6, ZC3H15,
ZNF688

Gene set: PMC7136968-EMMM-12-e11466-s004.xlsx-GeneSets-AK UP - AK V NS GSE2503
Study: PMC7136968, GSE2503
